# carcinoma

Organism: Danio rerio
Source: Alliance of Genome Resources disease annotations
Further genes annotated only to more specific terms: 1621
Evidence codes: IEA electronic annotation; TAS traceable author statement

A cell type cancer that has material basis in abnormally proliferating cells derives from epithelial cells.

Associated genes (121):
- sall1b (spalt-like transcription factor 1b): implicated via orthology, IEA based on salm (Dme)
- rab5ab (RAB5A, member RAS oncogene family, b): implicated via orthology, IEA based on Rab5 (Dme)
- alpi.1 (alkaline phosphatase, intestinal, tandem duplicate 1): implicated via orthology, IEA based on PHO8 (Sce)
- eda (ectodysplasin A): implicated via orthology, IEA based on egr (Dme)
- kita (KIT proto-oncogene, receptor tyrosine kinase a): implicated via orthology, IEA based on Pvr (Dme)
- mycb (MYC proto-oncogene, bHLH transcription factor b): implicated via orthology, IEA based on Myc (Dme)
- insra (insulin receptor a): implicated via orthology, IEA based on InR (Dme)
- snai2 (snail family zinc finger 2): implicated via orthology, IEA based on sna (Dme)
- igf1rb (insulin like growth factor 1b receptor): implicated via orthology, IEA based on InR (Dme)
- dlg4b (discs large MAGUK scaffold protein 4b): implicated via orthology, IEA based on dlg1 (Dme)
- lats2 (large tumor suppressor kinase 2): implicated via orthology, IEA based on wts (Dme)
- map4k4 (mitogen-activated protein kinase kinase kinase kinase 4): implicated via orthology, IEA based on msn (Dme)
- slc30a7 (solute carrier family 30 member 7): implicated via orthology, IEA based on ZnT86D (Dme)
- rpl14 (ribosomal protein L14): implicated via orthology, IEA based on RpL14 (Dme)
- pdgfrb (platelet-derived growth factor receptor, beta polypeptide): implicated via orthology, IEA based on Pvr (Dme)
- ctns (cystinosin, lysosomal cystine transporter): implicated via orthology, IEA based on ERS1 (Sce)
- alp3 (alkaline phosphatase 3): implicated via orthology, IEA based on PHO8 (Sce)
- jupa (junction plakoglobin a): implicated via orthology, IEA based on arm (Dme)
- fat4 (FAT atypical cadherin 4): implicated via orthology, IEA based on ft (Dme)
- tnika (TRAF2 and NCK interacting kinase a): implicated via orthology, IEA based on msn (Dme)
- birc2 (baculoviral IAP repeat containing 2): implicated via orthology, IEA based on Diap1 (Dme)
- araf (A-Raf proto-oncogene, serine/threonine kinase): implicated via orthology, IEA based on Raf (Dme)
- dlg3 (discs large MAGUK scaffold protein 3): implicated via orthology, IEA based on dlg1 (Dme)
- yap1 (Yes1 associated transcriptional regulator): implicated via orthology, IEA based on yki (Dme)
- flt4 (fms related receptor tyrosine kinase 4): implicated via orthology, IEA based on Pvr (Dme)
- alpi.2 (alkaline phosphatase, intestinal, tandem duplicate 2): implicated via orthology, IEA based on PHO8 (Sce)
- akt2l (v-akt murine thymoma viral oncogene homolog 2, like): implicated via orthology, IEA based on Akt (Dme)
- mef2cb (myocyte enhancer factor 2cb): implicated via orthology, IEA based on Mef2 (Dme)
- hrasa (HRas proto-oncogene, GTPase a): implicated via orthology, IEA based on Ras85D (Dme)
- scd (stearoyl-CoA desaturase (delta-9-desaturase)): implicated via orthology, IEA based on Scd (Rno)
- socs4 (suppressor of cytokine signaling 4): implicated via orthology, IEA based on Socs36E (Dme)
- scrib (scribble planar cell polarity protein): implicated via orthology, IEA based on scrib (Dme)
- socs9 (suppressor of cytokine signaling 9): implicated via orthology, IEA based on Socs36E (Dme)
- notch1a (notch receptor 1a): implicated via orthology, IEA based on N (Dme)
- erbb3a (erb-b2 receptor tyrosine kinase 3a): implicated via orthology, IEA based on Egfr (Dme)
- pcdh11 (protocadherin 11): implicated via orthology, IEA based on shg (Dme)
- mink1 (misshapen-like kinase 1): implicated via orthology, IEA based on msn (Dme)
- mef2b (myocyte enhancer factor 2b): implicated via orthology, IEA based on Mef2 (Dme)
- akt1 (AKT serine/threonine kinase 1): implicated via orthology, IEA based on Akt (Dme)
- igf1ra (insulin like growth factor 1a receptor): implicated via orthology, IEA based on InR (Dme)
- myca (MYC proto-oncogene, bHLH transcription factor a): implicated via orthology, IEA based on Myc (Dme)
- pcdh1b (protocadherin 1b): implicated via orthology, IEA based on shg (Dme)
- prkcz (protein kinase C, zeta): implicated via orthology, IEA based on Prkcz (Rno), aPKC (Dme)
- nkap (NFKB activating protein): implicated via orthology, IEA based on Nkap (Dme)
- egfra (epidermal growth factor receptor a (erythroblastic leukemia viral (v-erb-b) oncogene homolog, avian)): implicated via orthology, IEA based on Egfr (Dme)
- dlg1b (discs large MAGUK scaffold protein 1b): implicated via orthology, IEA based on dlg1 (Dme)
- sall1a (spalt-like transcription factor 1a): implicated via orthology, IEA based on salm (Dme), salr (Dme)
- mef2ca (myocyte enhancer factor 2ca): implicated via orthology, IEA based on Mef2 (Dme)
- dlg1a (discs large MAGUK scaffold protein 1a): implicated via orthology, IEA based on dlg1 (Dme)
- sall4 (spalt-like transcription factor 4): implicated via orthology, IEA based on SALL4 (Hsa), salm (Dme), salr (Dme)
- llgl2 (LLGL scribble cell polarity complex component 2): implicated via orthology, IEA based on l(2)gl (Dme)
- zgc:55558 (zgc:55558): implicated via orthology, IEA based on Ras85D (Dme)
- snai1b (snail family zinc finger 1b): implicated via orthology, IEA based on sna (Dme)
- dld (deltaD): implicated via orthology, IEA based on Delta (Dme)
- si:dkey-175m17.7 (si:dkey-175m17.7): implicated via orthology, IEA based on puc (Dme)
- kdrl (kinase insert domain receptor like): implicated via orthology, IEA based on Pvr (Dme)
- akt3a (AKT serine/threonine kinase 3a): implicated via orthology, IEA based on Akt (Dme)
- hrasb (HRas proto-oncogene, GTPase b): implicated via orthology, IEA based on Ras85D (Dme)
- rab5c (RAB5C, member RAS oncogene family): implicated via orthology, IEA based on Rab5 (Dme)
- mef2aa (myocyte enhancer factor 2aa): implicated via orthology, IEA based on Mef2 (Dme)
- rab5aa (RAB5A, member RAS oncogene family, a): implicated via orthology, IEA based on Rab5 (Dme)
- insrb (insulin receptor b): implicated via orthology, IEA based on InR (Dme)
- kdr (kinase insert domain receptor (a type III receptor tyrosine kinase)): implicated via orthology, IEA based on Pvr (Dme)
- dla (deltaA): implicated via orthology, IEA based on Delta (Dme)
- rras (RAS related): implicated via orthology, IEA based on Ras64B (Dme)
- ctnnb1 (catenin beta 1): implicated via orthology, IEA based on arm (Dme)
- stx12l (syntaxin 12, like): implicated via orthology, IEA based on Syx7 (Dme)
- dll4 (delta like canonical Notch ligand 4): implicated via orthology, IEA based on Delta (Dme)
- scdb (stearoyl-CoA desaturase b): implicated via orthology, IEA based on Scd (Rno)
- csk (C-terminal Src kinase): implicated via orthology, IEA based on Csk (Dme)
- socs5b (suppressor of cytokine signaling 5b): implicated via orthology, IEA based on Socs36E (Dme)
- akt3b (AKT serine/threonine kinase 3b): implicated via orthology, IEA based on Akt (Dme)
- wwtr1 (WW domain containing transcription regulator 1): implicated via orthology, IEA based on yki (Dme)
- stk11 (serine/threonine kinase 11): implicated via orthology, IEA based on Lkb1 (Dme)
- pdgfra (platelet-derived growth factor receptor, alpha polypeptide): implicated via orthology, IEA based on Pvr (Dme)
- erbb4b (erb-b2 receptor tyrosine kinase 4b): implicated via orthology, IEA based on Egfr (Dme)
- yes1 (YES proto-oncogene 1, Src family tyrosine kinase): implicated via orthology, IEA based on Src64B (Dme)
- tnikb (TRAF2 and NCK interacting kinase b): implicated via orthology, IEA based on msn (Dme)
- vps25 (vacuolar protein sorting 25 homolog): implicated via orthology, IEA based on Vps25 (Dme)
- stk3 (serine/threonine kinase 3 (STE20 homolog, yeast)): implicated via orthology, IEA based on hpo (Dme)
- flt1 (fms related receptor tyrosine kinase 1): implicated via orthology, IEA based on Pvr (Dme)
- ing2 (inhibitor of growth family, member 2): implicated via orthology, IEA based on CG7379 (Dme)
- socs5a (suppressor of cytokine signaling 5a): implicated via orthology, IEA based on Socs36E (Dme)
- rras2 (RAS related 2): implicated via orthology, IEA based on Ras64B (Dme)
- phc3a (polyhomeotic homolog 3a): implicated via orthology, IEA based on ph-d (Dme), ph-p (Dme)
- si:zfos-2326c3.2 (si:zfos-2326c3.2): implicated via orthology, IEA based on msn (Dme)
- stx7l (syntaxin 7-like): implicated via orthology, IEA based on Syx7 (Dme)
- dlb (deltaB): implicated via orthology, IEA based on Delta (Dme)
- tsg101a (tumor susceptibility 101a): implicated via orthology, IEA based on TSG101 (Dme)
- notch3 (notch receptor 3): implicated via orthology, IEA based on N (Dme)
- dlg2 (discs large MAGUK scaffold protein 2): implicated via orthology, IEA based on dlg1 (Dme)
- dlc (deltaC): implicated via orthology, IEA based on Delta (Dme)
- stx12 (syntaxin 12): implicated via orthology, IEA based on Syx7 (Dme)
- map2k7 (mitogen-activated protein kinase kinase 7): implicated via orthology, IEA based on hep (Dme)
- phc2a (polyhomeotic homolog 2a (Drosophila)): implicated via orthology, IEA based on ph-d (Dme), ph-p (Dme)
- ptk6a (PTK6 protein tyrosine kinase 6a): implicated via orthology, IEA based on Src64B (Dme)
- matk (megakaryocyte-associated tyrosine kinase): implicated via orthology, IEA based on Csk (Dme)
- llgl1 (LLGL scribble cell polarity complex component 1): implicated via orthology, IEA based on l(2)gl (Dme)
- lats1 (large tumor suppressor kinase 1): implicated via orthology, IEA based on wts (Dme)
- ing1 (inhibitor of growth family, member 1): implicated via orthology, IEA based on CG7379 (Dme)
- raf1b (Raf-1 proto-oncogene, serine/threonine kinase b): implicated via orthology, IEA based on Raf (Dme)
- ube3a (ubiquitin protein ligase E3A): implicated via orthology, IEA based on UBE3A (Hsa)
- s1pr2 (sphingosine-1-phosphate receptor 2): implicated, TAS (m93) PMID:25621765
- prkci (protein kinase C, iota): implicated via orthology, IEA based on aPKC (Dme)
- irak3 (interleukin 1 receptor associated kinase 3): implicated via orthology, IEA based on IRAK3 (Hsa)
- erbb4a (erb-b2 receptor tyrosine kinase 4a): implicated via orthology, IEA based on Egfr (Dme)
- erbb3b (erb-b2 receptor tyrosine kinase 3b): implicated via orthology, IEA based on Egfr (Dme)
- notch1b (notch receptor 1b): implicated via orthology, IEA based on N (Dme)
- csf1rb (colony stimulating factor 1 receptor, b): implicated via orthology, IEA based on Pvr (Dme)
- nras (NRAS proto-oncogene, GTPase): implicated via orthology, IEA based on Ras85D (Dme)
- akt2 (AKT serine/threonine kinase 2): implicated via orthology, IEA based on Akt (Dme)
- pcdh1a (protocadherin 1a): implicated via orthology, IEA based on shg (Dme)
- jupb (junction plakoglobin b): implicated via orthology, IEA based on arm (Dme)
- zgc:56585 (zgc:56585): implicated via orthology, IEA based on Hpgd (Rno)
- mef2d (myocyte enhancer factor 2d): implicated via orthology, IEA based on Mef2 (Dme)
- erbb2 (erb-b2 receptor tyrosine kinase 2): implicated via orthology, IEA based on Egfr (Dme)
- ctnnb2 (catenin, beta 2): implicated via orthology, IEA based on arm (Dme)
- sall3a (spalt-like transcription factor 3a): implicated via orthology, IEA based on salm (Dme)
- mef2ab (myocyte enhancer factor 2ab): implicated via orthology, IEA based on Mef2 (Dme)
- rab5b (RAB5B, member RAS oncogene family): implicated via orthology, IEA based on Rab5 (Dme)
- si:ch73-383l1.1 (si:ch73-383l1.1): implicated via orthology, IEA based on Egfr (Dme)

Identifier: DOID:305
Synonyms: anaplastic carcinoma; anaplastic carcinomas; Carcinomas; Carcinomatoses; Carcinomatosis; epithelial cancer
Parent terms: is a cell type cancer; is a Glandular and Epithelial Neoplasms
Child terms with annotated genes: small cell carcinoma (83); salivary gland carcinoma (5); gastrointestinal carcinoma (2); colorectal carcinoma (224); adenoid cystic carcinoma (16); tongue carcinoma (2); prostate carcinoma (157); esophageal carcinoma (192); vulva carcinoma (3); colon carcinoma (115); parathyroid carcinoma (2); head and neck carcinoma (80); squamous cell carcinoma (404); neuroendocrine carcinoma (70); ovary epithelial cancer (109); glottis carcinoma (1); laryngeal carcinoma (43); transitional cell carcinoma (120); endometrial carcinoma (124); cervix carcinoma (56); eye carcinoma (1); adenocarcinoma (1230); papillary carcinoma (7); embryonal carcinoma (12); skin carcinoma (35); breast carcinoma (277); bronchus carcinoma (492); lung carcinoma (515); adrenal carcinoma (1); thyroid gland carcinoma (64); ovarian carcinoma (80); bladder carcinoma (8); sarcomatoid carcinoma (4); renal carcinoma (295); mucoepidermoid carcinoma (5); large cell carcinoma (7); bile duct carcinoma (167); pancreatic carcinoma (177); small intestine carcinoma (5); nasal cavity carcinoma (3); gallbladder carcinoma (28); Ehrlich tumor carcinoma (2); stomach carcinoma (118); malignant cystadenoma (10); liver carcinoma (597); in situ carcinoma (176); nasopharynx carcinoma (79)
